microRNA set: Aak1
Species: Mus musculus
Database: miEAA, NPInter mature

microRNAs (4):
- mmu-miR-1961
- mmu-miR-7670-3p
- mmu-miR-876-5p
- mmu-miR-98-5p
